Gene set: cd55
Organism: Homo sapiens
Source: Harmonizome dataset GeneRIF Biological Term Annotations
Set type: biological term
Association: gene-biological term associations from literature-supported statements describing functions of genes
Measurement: association by literature curation
CD55 molecule, decay accelerating factor for complement (Cromer blood group). This gene encodes a glycoprotein involved in the regulation of the complement cascade. Binding of the encoded protein to complement proteins accelerates their decay, thereby disrupting the cascade and preventing damage to host cells. Antigens present on this protein constitute the Cromer blood group system (CROM). Alternative splicing results in multiple transcript variants. The predominant transcript variant encodes a membrane-bound protein, but alternatively spliced transcripts may produce soluble proteins. [provided by RefSeq, Jul 2014] (NCBI Entrez Gene Database, 1604)

Genes (21):
- EGFR (epidermal growth factor receptor)
- CD14 (CD14 molecule)
- ADGRE5 (adhesion G protein-coupled receptor E5)
- NFKB1 (nuclear factor kappa B subunit 1)
- CD151 (CD151 molecule (Raph blood group))
- LAMTOR5 (late endosomal/lysosomal adaptor, MAPK and MTOR activator 5)
- TLR3 (toll like receptor 3)
- MAPK3 (mitogen-activated protein kinase 3)
- MAPK1 (mitogen-activated protein kinase 1)
- SIRPA (signal regulatory protein alpha)
- C4B (complement C4B (Chido/Rodgers blood group))
- IFIH1 (interferon induced with helicase C domain 1)
- CD47 (CD47 molecule)
- CD55 (CD55 molecule (Cromer blood group))
- PRNP (prion protein (Kanno blood group))
- CD46 (CD46 molecule)
- AHR (aryl hydrocarbon receptor)
- FAS (Fas cell surface death receptor)
- CD59 (CD59 molecule (CD59 blood group))
- SLC14A1 (solute carrier family 14 member 1 (Kidd blood group))
- CR1 (complement C3b/C4b receptor 1 (Knops blood group))
